Organism: Xenopus tropicalis
Source: Alliance of Genome Resources disease annotations
Evidence codes: IEA electronic annotation

Associated genes (1):
- best1 (bestrophin 1): implicated via orthology, IEA based on BEST1 (Hsa), Best1 (Mmu)

Disease: bestrophinopathy
A macular degeneration that is characterized by central vision loss, an absent electrooculogram light rise and a reduced electroretinogram, has material basis in autosomal recessive inheritance of homozygous or compound heterozygous mutation in the BEST1 gene on chromosome 11q12.
Identifier: DOID:0050662
Synonyms: ARB; autosomal recessive bestrophinopathy
Parent terms: is a macular degeneration; is a retinal disease; is a Hereditary Eye Diseases
